Organism: Macaca mulatta
Source: Gene Ontology annotations
Aspect: biological process
Evidence codes: IEA electronic annotation

Genes annotated directly (1):
- ABCA2 (ATP binding cassette subfamily A member 2): involved in, IEA

Further genes annotated to more specific terms (2):
- PDGFA (platelet derived growth factor subunit A)
- PDGFB (platelet derived growth factor subunit B)

GO term: negative regulation of phospholipid biosynthetic process
Any process that stops, prevents, or reduces the frequency, rate or extent of the chemical reactions and pathways resulting in the formation of phospholipids.
Identifier: GO:0071072
Synonyms: down regulation of phospholipid biosynthetic process; down-regulation of phospholipid biosynthetic process; downregulation of phospholipid biosynthetic process; negative regulation of phospholipid anabolism; negative regulation of phospholipid biosynthesis; negative regulation of phospholipid formation
Parent terms: is a negative regulation of lipid biosynthetic process; is a regulation of phospholipid biosynthetic process; is a negative regulation of phospholipid metabolic process
Regulates: negatively regulates phospholipid biosynthetic process
Child terms with annotated genes: negative regulation of phosphatidylinositol biosynthetic process (2)
